# Self-reported cholelithiasis/gall stones 20002 1162

Organism: Homo sapiens
Source: Enrichr library UK Biobank GWAS v1
Set type: genes mapped to variants associated with a trait
Resource: https://www.ukbiobank.ac.uk/tag/gwas/

Genes (21):
ABCB4, ABCG8, CAMKMT, CELF4, CYP7A1, GDF6, HNF4A, LRBA, MAMSTR, NRTN, REEP3, SERPINA1, SLC10A2, SLC26A3, SLC44A5, SULT2A1, SYMPK, THADA, TM4SF4, TTC39B, WASF2
